# ZNF607 (zinc finger protein 607)

Organism: Homo sapiens
Source: ChEA3 tissue library, hematopoietic
Content: genes co-expressed with the factor in samples of this tissue

Co-expressed genes (300):
SIGLEC31P AC104978.1 ZNF559-ZNF177 NUS1P2 MAP3K7 RBM18 PABPC1P13 ACTR3P2 NUS1P1 TBC1D25 KRT8P27 TK2 C6 RP11-176H8.3 RP11-14C10.2 TASL ZNF747 GDF7 ZNF460 PRSS44P PIGY DNTT RPS7P6 CREB3L2 RPL17P49
HNRNPA1P68 SLC8A1 LNPK ZNF750 CTC-435M10.3 RMC1 IST1 ATG4B FDX1 MMAA RP3-468K18.6 GMEB1 SEPTIN7P8 SUPV3L1 XRN1 PCNX4 MSMO1 BP-21264C1.1 RP11-214N16.2 RPL17P20 NHLRC3 GOLGA6B CDC42P5 PDE4D RP11-77K12.1
TBCK RP11-453N18.1 ZFP90 JUP CMC1 EPM2AIP1 RP11-3K24.1 RP3-468K18.7 OSBPL10 IGHV5-78 LDC1P NACAP8 CTD-2218G20.1 HMHB1 RPL7AP14 PHF2 CHCHD2P9 RP11-760D2.7 RAB11FIP5 LAT2 CTA-85E5.6 HEATR5A SUCLG2 DIPK2A CTD-2550O8.7
CCDC28A-AS1 PABPC1L2A NAIF1 RP11-977G19.10 ZNF767P FBXO42 RGL3 TMEM217 VPREB1 TVP23B RP11-574K11.31 RPL17P2 HPS4 NDUFB4P12 RBL1 RPAP1 CMTM8 PTGES3P1 NMNAT1 RP11-763B22.3 MPZL3 CHAC2 RP4-775C13.1 ZNF91 MRPS9
AC020983.5 ZMYM5 SH2D3C CYLC2 CWC25 SURF2 AGO2 RP11-129B9.1 ADIPOR1 ASH2L TIFA RPL17P25 ZNF880 CERT1 RP11-665C16.1 PRKAA1 C1orf210 HID1 CCDC6 SLC71A2 RP11-490G8.1 HMGB1P20 AC073657.1 RPL23AP75 OAS2
RPL17P43 PPP1R1C GTF2I AC015688.3 ATG2B LEPROT TTBK2 CHCHD2P2 RAD17 DYNC1H1 PNLDC1 PDSS1P1 RP11-369K16.1 INO80D TRIM26 CTD-2554C21.1 PITPNA ZNF90 TMEM256 HNRNPA1P15 HHIP CREB1 MRPS26 RP11-73E6.2 RPL7P52
ZNF257 TRIM2 TCEA1 GMPR2 MMP17 PTPRE CTD-2369P2.12 GAPDHP70 AP000619.5 CCDC66 RPL32P29 HNRNPA1P6 SLC5A12 SCN2B RSU1P2 VSIG10 CNNM2 RP11-137N23.1 CTB-79E8.3 UBXN4 RPL7P2 RNPC3 KRTAP3-1 NDUFS2 CCDC81
AIMP1 MARCHF5 RP6-159A1.2 DENND11 TPT1P9 ODAD3 SLF1 TCEANC2 ATM RP11-345J4.5 RP11-347C18.1 FAM197Y3 TTL ARID4A HDHD5 SHROOM3 RP11-292B8.2 ANXA7 PYURF TFF2 TRIM74 AC006328.1 AC012005.2 GLMN RNF125
IGHJ4 RP11-824M15.3 CAVIN4 KCNN1 KRT8P33 ARID5B INTS15 REPIN1 RP11-320P11.1 ZNF729 ADAR PPP2R2C RPL7P12 RP11-347C12.1 AC079922.2 LRRC37A4P TMEM165 CIAO2A IQCF3 RP3-476K8.4 STAG3L4 SRSF3 RPS15AP1 CMTM6 ANKRD50
APPL1 SYCP1 DMRT1 CHTOP BCKDHA ARHGAP32 RP11-196G11.1 FFAR1 SUGP1 TOP2B MILR1 CD79B CPSF6 SNRNP27 LDHBP1 NPM1P17 HSBP1 TNFRSF21 UBA5 VKORC1 PTP4A1P3 DAPL1 GMPS EIF3D DPP10
ESS2 SHISA5 GPR18 TMEM263 JAKMIP3 BMS1P15 CCDC146 OFCC1 RPS10-NUDT3 KDM3B HNRNPA1P41 RASA2 AMER3 RP11-383G10.3 BMI1 MTERF4 SELENON PTPRQ ZFP91 MGST2 FNBP1P1 RP11-260N14.1 RPSAP47 PIAS2 OLFML1
CLINT1 UNKL ASNSD1 RP11-405L18.4 RBPJ SLC7A6OS FUNDC2 TRAPPC2B PPP4R1 AC138517.4 PROCR NTHL1 CDH18 RPS3AP41 RP11-77H9.1 EFCAB11 CTD-3131K8.1 RP11-690G19.4 NCCRP1 P2RX6 RPSAP17 APOLD1 AKIP1 LRRC37A14P TRIM7
